abolished nuclear RNA-directed RNA polymerase complex assembly
Schizosaccharomyces pombe, PomBase single-locus phenotype annotations

A cellular process phenotype observed in the vegetative growth phase of the life cycle in which the assembly of the nuclear RNA-directed RNA polymerase complex is abolished.

Identifier: FYPO:0008235
Parent terms: is a abnormal protein-containing complex assembly

Genes whose perturbation gives this phenotype (3):
- cid12 (poly(A) polymerase Cid12): cid12delta (deletion, Other) PMID:15607976
- hrr1 (helicase Hrr1): hrr1delta (deletion, Other) PMID:15607976
- rdp1 (RNA-directed RNA polymerase (RDRC) Rdp1): rdp1delta (deletion, Other) PMID:15607976
